Organism: Caenorhabditis elegans
Source: WormBase development annotations

Genes expressed at this stage: WBPaper00040986 (56):
- alr-1 (Homeobox ARX homolog alr-1)
- ama-1 (DNA-directed RNA polymerase II subunit RPB1)
- attf-4 (AT hook-containing protein attf-4)
- C25D7.10 (TPT domain-containing protein)
- C50F7.5 (Basic proline-rich protein)
- cdc-5L (Cell division cycle 5-like protein)
- ceh-16 (Homeobox protein engrailed-like ceh-16)
- ceh-21 (Homeobox protein ceh-21)
- ceh-41 (Homeobox domain-containing protein)
- ceh-43 (Homeobox domain-containing protein;Homeobox protein ceh-43)
- ceh-6 (Homeobox protein ceh-6)
- cep-1 (Transcription factor cep-1)
- cnd-1 (Neurogenic differentiation factor 1)
- dhhc-10 (Palmitoyltransferase)
- die-1 (C2H2-type domain-containing protein)
- dsl-1 (Delta-like protein dsl-1)
- egl-27 (Egg-laying defective protein 27;GATA-type domain-containing protein)
- egl-5 (Homeobox protein egl-5)
- elt-1 (GATA-type domain-containing protein;Transcription factor elt-1)
- elt-6 (Transcription factor elt-6)
- eor-1 (C2H2-type domain-containing protein;Zinc finger protein)
- F21D5.9 (C2H2-type domain-containing protein)
- fkh-4 (Forkhead box protein fkh-4)
- gadr-1 (pseudo)
- ges-1 (Gut esterase 1)
- glp-1 (glp-1/Notch intracellular domain)
- lin-26 (Transcription factor lin-26)
- lin-39 (Homeobox protein lin-39)
- lsy-27 (Zinc finger protein lsy-27)
- mab-5 (Homeobox protein mab-5)
- madf-10 (MADF domain-containing protein)
- mnm-2 (Zinc finger protein mnm-2)
- moe-3 (CCCH-type zinc finger protein moe-3)
- myrf-2 (Myelin regulatory factor homolog 2, N-terminal)
- nfyb-1 (Nuclear transcription factor Y subunit nfyb-1)
- nhr-171 (Nuclear receptor domain-containing protein)
- nhr-23 (Nuclear hormone receptor family member nhr-23)
- nhr-25 (Nuclear hormone receptor family member nhr-25)
- nhr-49 (NR LBD domain-containing protein;Nuclear hormone receptor family member nhr-49)
- nhr-68 (NR LBD domain-containing protein;Nuclear hormone receptor family member nhr-68)
- nhr-69 (Nuclear hormone receptor family member nhr-69)
- pal-1 (Homeobox protein pal-1)
- pgp-3 (Multidrug resistance protein pgp-3)
- pha-4 (Defective pharyngeal development protein 4)
- R144.3 (C2H2-type domain-containing protein)
- rad-54.L2 (Helicase ARIP4;Helicase ATP-binding domain-containing protein)
- rbm-26 (C3H1-type domain-containing protein;RRM domain-containing protein)
- saeg-2 (Suppressor of activated egl-4 protein 2)
- sdz-28 (BTB domain-containing protein)
- sup-37 (C2H2-type domain-containing protein)
- swsn-7 (ARID domain-containing protein;SWI/SNF chromatin remodeling complex subunit swsn-7)
- tbx-8 (T-box transcription factor tbx-8)
- tps-2 (Alpha,alpha-trehalose-phosphate synthase;Trehalose-6-phosphate phosphatase C-terminal domain-containing protein)
- ttx-3 (LIM/homeobox protein ttx-3)
- unc-130 (Forkhead box protein unc-130)
- zip-8 (bZIP transcription factor 8)

Life stage: 366 min post first-cleavage Ce
The time period encompassing the 366th minute post first cleavage at 20 Centigrade with respect to Sulston's lineage tree.
Identifier: WBls:0000477
Parent terms: is a occurrent; is a C. elegans life stage occurring during bean embryo; part of bean embryo Ce
